Organism: Rattus norvegicus
Source: Gene Ontology annotations
Aspect: molecular function
Evidence codes: IBA biological aspect of ancestor; IDA direct assay; IEA electronic annotation; IPI physical interaction; ISO sequence orthology; ISS sequence or structural similarity

Genes annotated directly (12):
- Acadvl (acyl-CoA dehydrogenase, very long chain): enables, IDA PMID:1730632; IBA
- Acbd6 (acyl-CoA binding domain containing 6): enables, IEA; ISS; IBA; ISO
- Acot7 (acyl-CoA thioesterase 7): enables, ISO
- Dbi (diazepam binding inhibitor, acyl-CoA binding protein): enables, IPI with acyl-CoA PMID:11404184; IEA; IBA
- Gcdh (glutaryl-CoA dehydrogenase): enables, IDA PMID:2899130; IBA
- Hadha (hydroxyacyl-CoA dehydrogenase trifunctional multienzyme complex subunit alpha): enables, IDA PMID:1730633
- Hmgcl (3-hydroxy-3-methylglutaryl-CoA lyase): enables, IPI with acetyl-CoA PMID:2573547; IPI with (3S)-3-hydroxy-3-methylglutaryl-CoA PMID:2573547
- Hnf4a (hepatocyte nuclear factor 4, alpha): enables, IPI with PubChem_Compound:644109 PMID:15870076
- Pitpna (phosphatidylinositol transfer protein, alpha): enables, IDA PMID:12641450
- Scp2 (sterol carrier protein 2): enables, ISO
- Soat1 (sterol O-acyltransferase 1): enables, IBA; ISO
- Soat2 (sterol O-acyltransferase 2): enables, IBA; ISO

Genes annotated directly: enables, IEA; IBA (5):
- Acbd4 (acyl-CoA binding domain containing 4)
- Acbd5 (acyl-CoA binding domain containing 5)
- Acbd5l1 (acyl-CoA binding domain containing 5 like 1)
- Dbil5 (diazepam binding inhibitor-like 5)
- LOC102553848 (acyl-CoA-binding protein-like)

Genes annotated directly: enables, IEA (4):
Acbd3, Acbd7, Eci2, Eci3

Further genes annotated to more specific terms (2):
- Fabp1 (fatty acid binding protein 1)
- Pnpla3 (patatin like domain 3, 1-acylglycerol-3-phosphate O-acyltransferase)

GO term: fatty-acyl-CoA binding
Binding to a fatty-acyl-CoA, any derivative of coenzyme A in which the sulfhydryl group is in thiolester linkage with a fatty acyl group.
Identifier: GO:0000062
Synonyms: fatty-acyl-coenzyme A binding
Parent terms: is a acyl-CoA binding; is a fatty acid derivative binding
Child terms with annotated genes: long-chain fatty acyl-CoA binding (6)
